# HBB

Organism: Homo sapiens
Source: Harmonizome dataset Pathway Commons Protein-Protein Interactions
Set type: interacting protein
Association: protein-protein associations from low-throughput or high-throughput protein-protein interaction data
Measurement: association by data aggregation

hemoglobin, beta. The alpha (HBA) and beta (HBB) loci determine the structure of the 2 types of polypeptide chains in adult hemoglobin, Hb A. The normal adult hemoglobin tetramer consists of two alpha chains and two beta chains. Mutant beta globin causes sickle cell anemia. Absence of beta chain causes beta-zero-thalassemia. Reduced amounts of detectable beta globin causes beta-plus-thalassemia. The order of the genes in the beta-globin cluster is 5'-epsilon -- gamma-G -- gamma-A -- delta -- beta--3'. [provided by RefSeq, Jul 2008] (NCBI Entrez Gene Database, 3043)

Genes (69):
NPEPPS, SUCLG2, RUNX1, OAT, PFKP, TSNAX, YWHAH, CAPZB, NDUFS2, C3, UPF1, HP, RBM8A, S100A8, OR5H6, TRMT2A, TIAM1, VARS1, PABPC1, HBA2, KRT9, GALK1, HBG1, UCHL5, PHLPP1,
CDC37, DMWD, CTR9, DCXR, AKT1, UPF2, PAN2, HBG2, FLNA, FN1, KRT1, USP12, SARS2, NDUFA5, IGKC, SCRIB, SDF2, F7, ACP3, CDK2, CTSB, FTSJ1, SMG6, P4HA2, USP46,
BAZ1B, IGHM, EIF4A3, ALB, NUP155, UPF3A, SMG7, GDAP1, CEP250, WDR48, HBZ, UPF3B, APOL1, APOA1, UBC, PAPPA, IDH3A, SRM, HSPB1

Link: http://www.ncbi.nlm.nih.gov/gene/3043
